Organism: Homo sapiens
Source: miEAA, miRTarBase mature

microRNAs (21):
hsa-miR-146b-5p, hsa-miR-4524b-5p, hsa-miR-7153-5p, hsa-miR-4524a-5p, hsa-miR-4773, hsa-miR-646, hsa-miR-6838-5p, hsa-miR-15a-5p, hsa-miR-4482-3p, hsa-miR-3924, hsa-miR-195-5p, hsa-miR-424-5p, hsa-miR-146a-5p, hsa-miR-503-5p, hsa-miR-6869-5p, hsa-miR-16-5p, hsa-miR-7159-3p, hsa-miR-15b-5p, hsa-miR-589-5p, hsa-miR-335-5p, hsa-miR-497-5p

microRNA set: TLL1
